Organism: Caenorhabditis elegans
Source: GTRD 18.06
Method: at least one ChIP-seq meta-cluster of the factor in the promoter, -1000 to +100 bp from the transcription start site

Bound genes (311):
rps-24 pde-6 mtcu-2 rfc-4 scc-2 sec-15 trap-3 rab-18 F33C8.9 set-16 C47E8.4 dnj-14 F58G1.11 wwp-1 T27A8.8 bag-1 plrg-1 R01H5.2 W03C9.5 ZK563.t1 T06C12.16 ntl-2.1 rpl-18A rpl-12 glit-1
atad-3 ZK484.9 kbp-4 vps-51 malt-1 mir-5549 polh-1 C08F8.13 T03F7.14 K01G5.10 H41C03.3 alg-5 emb-1 C53C7.t2 sre-23 pqbp-1.2 W05B2.8 ntl-11 nduc-2 Y53F4B.48 rps-20 serp-1.1 C14F11.14 tasp-1 mir-55
mir-2 czw-1 Y37A1B.337 ceh-38 F12F6.11 F44E7.4 F12F6.17 eif-3.B nspc-17 C41C4.11 pqn-51 C51F7.4 K10D2.5 F46B6.15 sup-6 ify-1 sls-2.1 fib-1 pdtf-1 K12H4.5 C53C7.t1 ppm-2 sms-2 wve-1 eif-3.E
ain-1 Y55F3AR.2 fust-1 lin-54 sca-1 tre-1 Y82E9BR.3 Y62F5A.12 sls-2.4 W03G11.t1 D1007.22 B0511.17 Y43F8C.22 F57F5.t1 Y17G9B.5 Y71G12B.30 gst-27 cgh-1 F54C9.14 F35B3.7 W08E12.7 iff-2 his-67 F54E7.10 Y25C1A.8
mrps-28 act-1 C41C4.9 pdhk-2 agt-2 C28G1.2 C28G1.9 Y24D9A.9 vig-1 uncp-18 F46F2.12 Y77E11A.7 F54E7.11 C42D8.14 chaf-2 C52B9.16 zfr-1 M01F1.9 Y39B6A.43 hsp-90 spd-5 npp-6 ZK20.9 mog-4 Y37A1B.333
cyc-2.1 Y106G6E.7 fbxb-85 R12E2.18 spgt-1 mut-15 Y41D4A.6 unc-85 rpl-37A hlh-11 par-2 T27A3.12 R06C1.4 abcf-2 Y87G2A.1 Y24D9A.10 C30C11.14 usp-4 T07F10.3 hsp-60 C15C6.t1 T03F7.8 mir-54 rpl-3 F57B10.17
acs-19 F32D8.13 K07D4.2 kin-29 T04C12.16 F52D10.12 ekl-4 Y22D7AL.10 coel-1 C04C11.8 W06B11.9 his-68 W06B11.7 prp-19 sec-61.B spe-48 rps-12 eel-1 fbxb-58 T14G11.1 C18A11.13 Y105C5A.1268 R01H5.t1 linc-129 cox-6B
K11D9.6 T02E1.9 Y95B8A.6 unc-108 F09C8.2 Y71H2AM.20 his-37 Y65B4BR.10 C41C4.15 F52D10.7 T19B4.8 Y105C5A.1272 rpl-7A cdc-48.1 C15C6.5 mir-354 C04A11.t1 F16A11.5 F44E5.5 C28G1.8 Y38F2AR.16 C46C2.8 F48A11.4 apb-1 sld-2
T28D6.15 pde-4 eef-1A.1 F01G4.6 ant-1.1 mir-353 mrpl-15 jtr-1 Y59A8B.24 W03C9.9 T19B4.9 cpr-9 T23F11.10 hex-3 21ur-13751 rpr-1 C42D8.t1 F44E7.17 set-21 C14A11.9 pinn-1 F33C8.7 F57F5.7 hsp-1 Y38F2AR.14
puf-9 ZK265.10 K11H12.12 ftt-2 Y87G2A.18 npp-8 egg-5 rpl-22 ZK563.8 F09A5.11 pfd-1 klp-13 hsp-110 spcs-3 T28D6.10 larp-5 rpl-24 mdt-19 K11H12.8 mex-1 cox-5A C06A1.9 C17H12.2 Y37A1B.332 F44E5.4
mir-56 C51F7.3 DL2.1 cct-8 ZK643.9 nrde-2 Y41D4A.4 B0393.10 F20D12.12 T13C5.6 scpl-3 DL2.2 rpl-15 linc-81 lin-35 F36A2.7 fbxl-2 rpl-35 rab-7 gcy-33 ZK484.10 dnj-28 K08F11.7 Y82E9BR.27 ZK20.8
swsn-3 mir-52 D1007.20 F09E5.9 T27E9.2 C34C12.2 rsl-24D1 F13C5.2 bop-1 C27H5.9 ttll-4 supr-1 F09E5.3 C28G1.t1 T28D6.13 F54C9.12 K11H12.13 brc-1 ska-3 dad-1 21ur-11631 Y82E9BR.30 sec-61.G rpn-3 rps-15A
chst-1 Y53G8AM.8 ears-2 drr-2 vha-8 ztf-7 cnk-1 Y37A1B.336 Y39E4B.6 T27A3.9 rps-10

Factor: ceh-18 (Homeobox protein ceh-18;POU domain protein)
